microRNA set: cardiac septum development (GO:0003279)
Species: Rattus norvegicus
Database: miEAA, GO Annotations indirect mature

microRNAs (3):
rno-miR-1-3p, rno-miR-29a-3p, rno-miR-146a-5p
